# Gastrointestinal Stromal Tumors

Organism: Homo sapiens
Source: Enrichr library Rare Diseases AutoRIF Gene Lists
Set type: genes associated with a disease
Resource: https://amp.pharm.mssm.edu/geneshot/

Genes (108):
KCTD12, FLT3, MLANA, SRC, CDK4, VHL, CD4, AGA, MTOR, GFAP, MOK, BCR, MVD, EFS, FAP, RB1, MEN1, MYC, PCNA, HIF1A, BCL2, ABCG2, IDE, CD34, STS,
MDM2, NRAS, KIT, CEACAM5, TLE5, CD99, EGF, SDHD, PGLS, HP, CCND1, NF1, OSCAR, EGFR, ADM, ESD, SDHC, CASP3, EWSR1, SDHAF2, CDH1, PRKCQ, PDGFB, REN, ANO1,
ATM, CHIA, CTNNB1, KRAS, FUS, RET, CD44, CCK, KY, ACTA2, ETV1, BAD, NES, E2F1, PDGFRB, PTEN, PDGFRA, NODAL, ALK, ERBB2, IGF1R, STAT1, MKI67, CYP3A5, PIK3CA,
PTS, BRAF, PTGS2, PI3, SRI, POR, F3, SDHA, CDKN1A, AURKA, POLE, CYP3A4, NF2, TYR, BAX, STAT3, GRP, AXL, BID, VEGFA, TP53, GAN, ABCB1, MARCO, CDKN2A,
IGF2, CD68, CDKN1B, SDHB, RAN, APC, RHO, TNF
